microRNA set: regulation of smooth muscle cell proliferation
Species: Homo sapiens
Database: miEAA, miRPathDB GO Biological process mature

microRNAs (58):
hsa-let-7c-5p, hsa-miR-1-3p, hsa-miR-100-5p, hsa-miR-101-3p, hsa-miR-106a-5p, hsa-miR-125a-5p, hsa-miR-125b-1-3p, hsa-miR-125b-5p, hsa-miR-130a-3p, hsa-miR-132-3p, hsa-miR-133a-3p, hsa-miR-133b, hsa-miR-135a-5p, hsa-miR-138-5p, hsa-miR-140-5p, hsa-miR-143-3p, hsa-miR-145-5p, hsa-miR-146a-5p, hsa-miR-148a-3p, hsa-miR-148b-3p, hsa-miR-152-3p, hsa-miR-155-5p, hsa-miR-17-5p, hsa-miR-198, hsa-miR-199a-3p,
hsa-miR-19a-3p, hsa-miR-200a-3p, hsa-miR-200b-3p, hsa-miR-202-3p, hsa-miR-203a-3p, hsa-miR-203a-5p, hsa-miR-204-5p, hsa-miR-206, hsa-miR-21-5p, hsa-miR-218-5p, hsa-miR-22-3p, hsa-miR-221-3p, hsa-miR-223-3p, hsa-miR-224-5p, hsa-miR-23a-3p, hsa-miR-26a-5p, hsa-miR-29a-3p, hsa-miR-29b-3p, hsa-miR-29c-3p, hsa-miR-34a-5p, hsa-miR-3927-5p, hsa-miR-429, hsa-miR-451a, hsa-miR-491-5p, hsa-miR-495-3p,
hsa-miR-520d-5p, hsa-miR-524-5p, hsa-miR-6074, hsa-miR-638, hsa-miR-6826-5p, hsa-miR-892b, hsa-miR-9-5p, hsa-miR-98-5p
